Pou1f1 (POU domain, class 1, transcription factor 1)
Mus musculus, TFLink, small-scale evidence

Targets (7):
- C1qtnf3 (C1q and tumor necrosis factor related protein 3): inferred by curator [TRRUST]; PMID 29087512, 15157741
- Ghr (growth hormone receptor): inferred by curator [TRRUST]; PMID 8370519, 29087512
- Tshb (thyroid stimulating hormone, beta subunit): inferred by curator [TRRUST]; PMID 9207961, 29087512
- Trh (thyrotropin releasing hormone): inferred by curator [TRRUST]; PMID 10549301, 29087512
- Prl (prolactin): inferred by curator [TRRUST]; PMID 9207961, 9514159, 11874696, 15618287, 22634956, 10549301 and 1 more
- Gh (growth hormone): inferred by curator [TRRUST]; PMID 9207961, 22890843, 10549301, 8316253, 29087512, 3167985
- Neurod4 (neurogenic differentiation 4): inferred by curator [TRRUST]; PMID 17015435, 29087512
